Set: sciatic neuropathy
Species: Homo sapiens
Database: Harmonizome dataset DISEASES Text-mining Gene-Disease Association Evidence Scores
Description: PRISM. (Human Disease Ontology, DOID_11446)
Set type: disease
Association: gene-disease associations from automated text-mining of biomedical literature
Measurement: association by text-mining

Genes (9):
CST7, NOTCH1, TRPV1, TJP1, TNFRSF1A, PLA2G1B, NGF, TNFRSF1B, SMUG1
